Gamma-secretase complex (APH1A, PSEN1, PSENEN, NCSTN variant)
Homo sapiens, Harmonizome dataset CORUM Protein Complexes

A protein complex that has aspartic-type endopeptidase activity, and contains a catalytic subunit, presenilin (PS), that is a prototypical member of the GxGD-type aspartyl peptidases. The complex also contains additional subunits, including nicastrin, APH-1, PEN-2, and a regulatory subunit, CD147. Gamma-secretase cleaves several transmembrane proteins including the cell surface receptor Notch and the beta-amyloid precursor protein. (Gene Ontology, GO_0070765)

Link: http://mips.helmholtz-muenchen.de/genre/proj/corum/complexdetails.html?id=43
Set type: protein complex
Association: protein-protein complex associations from curated complexes
Measurement: association by literature curation

Genes (4):
- NCSTN (nicastrin)
- PSENEN (presenilin enhancer, gamma-secretase subunit)
- PSEN1 (presenilin 1)
- APH1A (aph-1A gamma-secretase subunit)
